# hindlimb epithelium

Organism: Mus musculus
Source: Alliance of Genome Resources curated wild-type expression
Aspect: anatomical structure

Genes expressed here (19):
- Ptch1 (patched 1): (TS20, RNA in situ) PMID:8647801
- Msx2 (msh homeobox 2): (TS20, RNA in situ) PMID:9097019
- Vegfd (vascular endothelial growth factor D): (TS21, RNA in situ) PMID:20589901
- Smarcad1 (SNF2 related chromatin remodeling ATPase with DExD box 1): (TS20, RNA in situ) PMID:1489724
- Msx1 (msh homeobox 1): (TS20, RNA in situ) PMID:9097019
- Dkk1 (dickkopf WNT signaling pathway inhibitor 1): (TS20, RNA in situ) PMID:19477957
- Trp63 (transformation related protein 63): (TS20, immunohistochemistry) PMID:26685160
- a (nonagouti): (TS21, RNA in situ) PMID:20589901
- Fgf8 (fibroblast growth factor 8): (TS21, RNA in situ) PMID:7873403; (TS20, RNA in situ) PMID:19477957
- Apod (apolipoprotein D): (TS21, RNA in situ) PMID:20589901
- Hoxc11 (homeobox C11): (TS21, RNA in situ) PMID:9510030; (TS20, RNA in situ) PMID:9510030
- Fgfr2 (fibroblast growth factor receptor 2): (TS20, RNA in situ) PMID:1667382
- Cdh1 (cadherin 1): (TS20, immunohistochemistry) PMID:26685160
- Tjp1 (tight junction protein 1): (TS20, immunohistochemistry) PMID:26685160
- Cd44 (CD44 antigen): (TS20, immunohistochemistry) PMID:8906423
- Ngf (nerve growth factor): (TS21, RNA in situ) PMID:8764654
- Tspan5 (tetraspanin 5): (TS21, RNA in situ) PMID:11472858
- Golga2 (golgin A2): (TS20, immunohistochemistry) PMID:26685160
- Hoxc10 (homeobox C10): (TS20, RNA in situ) PMID:9510030

Further genes annotated to more specific terms (13):
Rspo2, Sp6, Csf1r, Sufu, Tbx3, Cib2, Bambi, Krt14, Gja1, Meis2, Barx2, Gas1, Bmp7

Identifier: EMAPA:32621
Parent terms: is a limb epithelium; part of hindlimb
Child terms with annotated genes: foot epithelium (15)
